# 1-Alkyl-2-acetylglycerophosphocholine Esterase

Organism: Homo sapiens
Source: Harmonizome dataset dbGAP Gene-Trait Associations
Set type: trait
Association: gene-trait associations curated from genetic association studies
Measurement: genetic association by data aggregation from genome-wide association and other genetic association studies

disease cluster belonging to disease group cardiovascular (Genetic Association Database)

Genes (7):
APOC1, PLA2G7, CELSR2, PSRC1, LDLR, ZPR1, SCARB1
